Organism: Homo sapiens
Source: Harmonizome dataset PFOCR Pathway Figure Associations 2024
Set type: pathway
Association: protein-pathway associations extracted from figures in published literature
Measurement: association by literature curation

Genes (23):
- NME2 (NME/NM23 nucleoside diphosphate kinase 2)
- FPGS (folylpolyglutamate synthase)
- GGH (gamma-glutamyl hydrolase)
- FASLG (Fas ligand)
- TK1 (thymidine kinase 1)
- NFKB1 (nuclear factor kappa B subunit 1)
- DPYD (dihydropyrimidine dehydrogenase)
- DTYMK (deoxythymidylate kinase)
- FDXR (ferredoxin reductase)
- UPP1 (uridine phosphorylase 1)
- DHFR (dihydrofolate reductase)
- TP53 (tumor protein p53)
- UPB1 (beta-ureidopropionase 1)
- DPYS (dihydropyrimidinase)
- RRM1 (ribonucleotide reductase catalytic subunit M1)
- UMPS (uridine monophosphate synthetase)
- TYMS (thymidylate synthetase)
- DUT (deoxyuridine triphosphatase)
- UCK2 (uridine-cytidine kinase 2)
- RRM2 (ribonucleotide reductase regulatory subunit M2)
- MTHFR (methylenetetrahydrofolate reductase)
- NME1 (NME/NM23 nucleoside diphosphate kinase 1)
- UNG (uracil DNA glycosylase)

Gene set: PMC3124653__F1
Systems pharmacology assessment of the 5-fluorouracil pathway (Pathway Figure Optical Character Recognition, )
Study: PMC3124653
Link: https://pfocr.wikipathways.org/figures/PMC3124653__F1.html
